Gene list: celsr2
Species: Homo sapiens
Database: Harmonizome dataset GeneRIF Biological Term Annotations
Description: cadherin, EGF LAG seven-pass G-type receptor 2. The protein encoded by this gene is a member of the flamingo subfamily, part of the cadherin superfamily. The flamingo subfamily consists of nonclassic-type cadherins; a subpopulation that does not interact with catenins. The flamingo cadherins are located at the plasma membrane and have nine cadherin domains, seven epidermal growth factor-like repeats and two laminin A G-type repeats in their ectodomain. They also have seven transmembrane domains, a characteristic unique to this subfamily. It is postulated that these proteins are receptors involved in contact-mediated communication, with cadherin domains acting as homophilic binding regions and the EGF-like domains involved in cell adhesion and receptor-ligand interactions. The specific function of this particular member has not been determined. [provided by RefSeq, Jul 2008] (NCBI Entrez Gene Database, 1952)
Set type: biological term
Association: gene-biological term associations from literature-supported statements describing functions of genes
Measurement: association by literature curation

Genes (2):
PSRC1, CELSR2
